Therapeutic Target Database, literature-reported target

Drugs by highest clinical status
Investigative: PMID25259874C21 (agonist); PMID25259874C4 (antagonist); SB290157 (antagonist)

Function: Receptor for the chemotactic and inflammatory peptide anaphylatoxin C3a. This receptor stimulates chemotaxis, granule enzyme release and superoxide anion production.
Synonyms: HNFAG09; C3a-R; C3R1; C3AR; AZ3B
Gene: C3AR1
Target: C3a anaphylatoxin chemotactic receptor (C3AR1)
